# CAMKK2 (calcium/calmodulin dependent protein kinase kinase 2)

Organism: Homo sapiens
Source: KEA3, PhosphoNetworks.rawKSI library
Content: substrates found on protein microarrays (PhosphoNetworks)

Substrates (172):
OLIG3, MBNL3, ZNF83, VHL, AIRIM, ZNF24, ASCC3, SMAD7, HES6, FAAP24, SUMO4, CAMKK1, PDLIM5, TRIP10, CSRP3, TERF2IP, ZNF669, AKAP10, THAP3, PIK3C3, SHC3, WDR45B, TK1, KHNYN, POLR2K,
KHDRBS2, HMGB1, ZBED1, SARNP, CTTN, GCLC, UBE2I, H1-8, SOD1, POLB, UTP18, WWTR1, CRIPT, ERCC8, EIF4H, CRYAB, RAP1A, NAP1L3, KLHDC4, NUP107, UHMK1, TEAD3, ZHX1, SYK, TADA2A,
ERCC6L, H2BC1, NUP133, ASF1B, NUP35, BCL3, ZNF765, PRDM7, ZNF521, NDUFB4, ACAP2, ASCC1, ZFP36, VCY, DDX4, EIF4B, UBXN1, ZCRB1, RBM17, OTUD7B, HOXC12, PPIL4, RASSF7, TUFM, ZNF207,
VCX3A, GRHPR, HSPA2, SMAD4, DDX43, PPP2R5B, FGR, SOX10, CANX, TOX, SSBP4, PRDX1, LAS1L, SNUPN, KHDRBS3, SUMO2, CNBP, SRA1, GCAT, OVOL1, MEOX1, PRKACA, SMARCE1, XRCC4, TBC1D22A,
HOXC6, LRRFIP1, NFATC4, SMARCA4, ZNF639, ARIH2, DAZAP1, MED4, RNH1, RSBN1, MAPK12, POP7, XRCC1, PGBD1, CSTF2T, HSPA1L, SMNDC1, CDK16, FIP1L1, INHBB, MID2, PHF1, TBC1D10B, RPA2, CD99L2,
POLK, LIG1, GFM2, BLZF1, RNF138, SSX3, HAGH, SPAG7, RABL3, XPO1, CCNB1, NEK3, MAK16, UROS, CLK3, MTA1, NDUFB2, TREX1, UBE2L3, CSDE1, CAMK1D, MYRF, R3HDM2, EXOSC7, PMS2P5,
NAP1L2, SFT2D1, HLCS, SSX2, ANKRD1, NEUROD1, PRKAR1A, TRIM28, KAT5, PITX1, SART3, UPK3A, AFF4, GATAD1, EIF4ENIF1, LZTFL1, CKM, PCK2, PAWR, UBE2B, YWHAH, EZH1
